Transcription factor: Pax8 (paired box 8)
Species: Rattus norvegicus
Database: TransmiR v3, ChIP-seq

Level 1: binding at a predicted promoter (1):
rno-mir-3542-1
